GO term: preribosome, large subunit precursor
Species: Rattus norvegicus
Database: Gene Ontology annotations
Description: A preribosomal complex consisting of 27SA, 27SB, and/or 7S pre-rRNA, 5S rRNA, ribosomal proteins including late-associating large subunit proteins, and associated proteins; a precursor of the eukaryotic cytoplasmic large ribosomal subunit.
Identifier: GO:0030687
Parent terms: is a preribosome
Child terms with annotated genes: Noc1p-Noc2p complex (2); Noc2p-Noc3p complex (1)
Aspect: cellular component
Evidence codes: IBA biological aspect of ancestor; IEA electronic annotation; ISO sequence orthology; ISS sequence or structural similarity

Genes annotated directly (3):
- Bop1 (BOP1 ribosomal biogenesis factor): part of, IBA; IEA
- Pes1 (pescadillo ribosomal biogenesis factor 1): part of, ISS; IEA; ISO
- Wdr12 (WD repeat domain 12): part of, ISS; IBA; IEA; ISO

Genes annotated directly: part of, IBA (11):
- Tex54 (testis expressed 54)
- Ebna1bp2 (EBNA1 binding protein 2)
- Rpf1 (ribosome production factor 1)
- Zfp622 (zinc finger protein 622)
- Mrto4 (MRT4 homolog, ribosome maturation factor)
- Zfp622l1 (zinc finger protein 622 like 1)
- Rrs1 (regulator of ribosome synthesis 1)
- Nip7 (nucleolar pre-rRNA processing protein NIP7)
- Nsa2 (NSA2 ribosome biogenesis factor)
- Ftsj3 (FtsJ RNA 2'-O-methyltransferase 3)
- Mak16 (MAK16 homolog)

Further genes annotated to more specific terms (2):
Casp8, Noc2l
